FRY (Homo sapiens): relations recorded in curated interaction databases

FRY interacts with AURKA (BioGRID) [PMID 32989298]; CDC20 (BioGRID) [PMID 23443559]; CDKL2 (IntAct/BioGRID) [PMID 23602568]; DDA1 (BioGRID) [PMID 37689310]; FRYL (IntAct/BioGRID) [PMID 28514442, 33961781]; HNRNPU (IntAct/BioGRID) [PMID 30021884]; HSPA13 (IntAct) [PMID 35914814]; KIF23 (BioGRID) [PMID 31586073]; MAX (BIND) [PMID 12808131]; MYC (BIND) [PMID 12808131]; RNF123 (BioGRID) [PMID 29676528]; SPG11 (IntAct); TAF1 (BIND) [PMID 12808131]; TNIK (IntAct) [PMID 31413325]; UBC (BioGRID) [PMID 16196087]; VIRMA (BioGRID) [PMID 29507755]; YWHAG (IntAct) [PMID 15324660].